Gene set: 17123152-Table3b
Species: Homo sapiens
Database: Harmonizome dataset GeneSigDB Published Gene Signatures
Study: PMID:17123152
Link: http://genesigdb.org/genesigdb/signaturedetail.jsp?signatureId=17123152-Table3b
Set type: PubMedID
Association: gene-PubMedID associations by PubMedID of publication reporting gene signature
Measurement: association by data aggregation

Genes (20):
- PDGFRA (platelet derived growth factor receptor alpha)
- DUSP2 (dual specificity phosphatase 2)
- BIRC3 (baculoviral IAP repeat containing 3)
- HBB (hemoglobin subunit beta)
- TNFAIP3 (TNF alpha induced protein 3)
- ZFP36L2 (ZFP36 like 2 zinc finger CCCH-type)
- PIGR (polymeric immunoglobulin receptor)
- C7 (complement C7)
- NEFL (neurofilament light chain)
- GPR183 (G protein-coupled receptor 183)
- LTB (lymphotoxin beta)
- SELL (selectin L)
- TCL1A (TCL1 family AKT coactivator A)
- KRT15 (keratin 15)
- FCRLA (Fc receptor like A)
- CCL19 (C-C motif chemokine ligand 19)
- MS4A1 (membrane spanning 4-domains A1)
- RGS1 (regulator of G protein signaling 1)
- KLF2 (KLF transcription factor 2)
- IL23A (interleukin 23 subunit alpha)
